Organism: Xenopus tropicalis
Source: Alliance of Genome Resources disease annotations
Evidence codes: IEA electronic annotation

Associated genes (1):
- ecel1 (endothelin converting enzyme-like 1): implicated via orthology, IEA based on ECEL1 (Hsa)

Disease: distal arthrogryposis type 5D
A distal arthrogryposis characterized by severe camptodactyly of the hands, mild camptodactyly of the toes, extension contractures of the knee, and distinctive facial features that has material basis in homozygous or compound heterozygous mutation in the ECEL1 gene on chromosome 2q37.1.
Identifier: DOID:0111594
Synonyms: DA5D; distal arthrogryposis type 5 without ophthalmoparesis; distal arthrogryposis type 5 without ophthalmoplegia; ECEL1-related condition
Parent terms: is a distal arthrogryposis; is a autosomal recessive disease
